# Irak1

Organism: Mus musculus
Source: miEAA, miRTarBase mature

microRNAs (13):
mmu-miR-450b-5p, mmu-miR-3473d, mmu-miR-149-5p, mmu-miR-129-5p, mmu-miR-544-5p, mmu-miR-717, mmu-miR-142a-3p, mmu-miR-674-5p, mmu-miR-3097-3p, mmu-miR-509-5p, mmu-miR-466g, mmu-miR-146a-3p, mmu-miR-146a-5p
